Organism: Homo sapiens
Source: DisGeNET, all sources
Class: Disease or Syndrome

Score 0.3 or more (2):
- SLC22A5 (solute carrier family 22 member 5)
- CACNA1C (calcium voltage-gated channel subunit alpha1 C)

Score 0.1 to 0.3 (2):
- UBIAD1 (UbiA prenyltransferase domain containing 1)
- MIR3936HG (MIR3936 host gene)

Score below 0.1, mostly text-mined (55):
- TBX6 (T-box transcription factor 6)
- DLL3 (delta like canonical Notch ligand 3)
- SCD (stearoyl-CoA desaturase)
- HES7 (hes family bHLH transcription factor 7)
- ACADM (acyl-CoA dehydrogenase medium chain)
- APOB (apolipoprotein B)
- ARG1 (arginase 1)
- DAGLA (diacylglycerol lipase alpha)
- CNR1 (cannabinoid receptor 1)
- CPT1A (carnitine palmitoyltransferase 1A)
- CPT1B (carnitine palmitoyltransferase 1B)
- CPT2 (carnitine palmitoyltransferase 2)
- CSF2 (colony stimulating factor 2)
- CD55 (CD55 molecule (Cromer blood group))
- DBH (dopamine beta-hydroxylase)
- ETFA (electron transfer flavoprotein subunit alpha)
- ETFB (electron transfer flavoprotein subunit beta)
- ETFDH (electron transfer flavoprotein dehydrogenase)
- FAAH (fatty acid amide hydrolase)
- GPT (glutamic--pyruvic transaminase)
- GZMM (granzyme M)
- HBB (hemoglobin subunit beta)
- HMGCR (3-hydroxy-3-methylglutaryl-CoA reductase)
- IMPA1 (inositol monophosphatase 1)
- INSIG1 (insulin induced gene 1)
- LAMC2 (laminin subunit gamma 2)
- LFNG (LFNG O-fucosylpeptide 3-beta-N-acetylglucosaminyltransferase)
- MBL2 (mannose binding lectin 2)
- KMT2A (lysine methyltransferase 2A)
- SERPINE1 (serpin family E member 1)
- PDK4 (pyruvate dehydrogenase kinase 4)
- RYR1 (ryanodine receptor 1)
- SFTPD (surfactant protein D)
- SLC22A4 (solute carrier family 22 member 4)
- TGFB1 (transforming growth factor beta 1)
- TK2 (thymidine kinase 2)
- BRAP (BRCA1 associated protein)
- MADD (MAP kinase activating death domain)
- WASF1 (WASP family member 1)
- ZFYVE9 (zinc finger FYVE-type containing 9)
- WASF2 (WASP family member 2)
- DMRT2 (doublesex and mab-3 related transcription factor 2)
- ABHD5 (abhydrolase domain containing 5, lysophosphatidic acid acyltransferase)
- TMLHE (trimethyllysine hydroxylase, epsilon)
- SAR1A (secretion associated Ras related GTPase 1A)
- CHPT1 (choline phosphotransferase 1)
- PNPLA2 (patatin like domain 2, triacylglycerol lipase)
- CDH23 (cadherin related 23)
- SCD5 (stearoyl-CoA desaturase 5)
- RIPPLY2 (ripply transcriptional repressor 2)
- MESP2 (mesoderm posterior bHLH transcription factor 2)
- BEAN1 (brain expressed associated with NEDD4 1)
- DAGLB (diacylglycerol lipase beta)
- CHKB-CPT1B (CHKB-CPT1B readthrough (NMD candidate))
- RN7SL263P (RNA, 7SL, cytoplasmic 263, pseudogene)

Disease: Renal carnitine transport defect
UMLS: C0342788
